# Pyrimidine biosynthesis

Organism: Homo sapiens
Source: Human Protein Atlas

Genes (7):
CAD, CMPK1, CMPK2, CTPS1, CTPS2, DHODH, UMPS
